Organism: Escherichia coli K-12
Source: Gene Ontology annotations
Aspect: biological process
Evidence codes: IEA electronic annotation

Genes annotated directly (1):
- minC (Z-ring positioning protein MinC): involved in, IEA

Further genes annotated to more specific terms (7):
- sulA
- cbtA (cytoskeleton-binding toxin CbtA)
- mreB (dynamic cytoskeletal protein MreB)
- ymfM
- slmA (nucleoid occlusion factor SlmA)
- queE (putative 7-carboxy-7-deazaguanine synthase QueE)
- minE (Z-ring positioning protein MinE)

GO term: regulation of cell cycle
Any process that modulates the rate or extent of progression through the cell cycle.
Identifier: GO:0051726
Synonyms: cell cycle modulation; cell cycle regulation; control of cell cycle progression; modulation of cell cycle progression; regulation of cell cycle progression; regulation of progression through cell cycle
Parent terms: is a regulation of cellular process
Regulates: regulates cell cycle
Child terms with annotated genes: regulation of cell cycle process (8); negative regulation of cell cycle (5)
